Organism: Homo sapiens
Source: ChEA3 tissue library, other lower GI
Content: genes co-expressed with the factor in samples of this tissue

Co-expressed genes (300):
EBPL, ECD, RP11-648O15.1, ZNF506, WDR31, CNBD2, VSNL1, DDX50P1, PIF1, TERF2, AL354828.1, PPFIA1, RP11-229P13.2, CREG2, MGC2752, MTFMT, CCDC27, SEMA4F, CTD-2535L24.2, RASGRP3, PEX26, MRPS17P1, ZNF157, TRIM16L, TTLL7,
LACRT, RP11-72I18.1, CTD-2571E19.3, SUMO2P20, ZNF791, RPL7P61, CA14, CH17-39B16.5, PRXL2C, RP11-216M21.8, SIRT5, CRX, RCN1P1, DAND5, ABCA13, RPL36AP53, TRIM72, DISP2, RIMKLA, RNF170, RPL21P122, OSTCP6, NUGGC, FBXL20, CACNA1A,
RPL31P2, OR7E62P, RP5-966M1.4, CHMP4BP1, CCDC122, RP11-322E11.1, ZNF554, ZBTB8A, NMNAT1, YIPF4, MED15P9, OR7D2, ZKSCAN5, NANOG, ELAVL2, C15orf40, ANP32BP3, TMEM213, RP5-1000K24.2, TAF8, ZNF283, LINC03042, SLC9A4, MPIG6B, NOL9,
COPS7B, DDX46, SLC25A17, PTGES3L, TMEM114, ASB18, ZKSCAN3, CCDC150, UNC93B3, GNPTG, GTF2H2, EFCAB11, DNAJC7, RND1, NDUFAF4P1, SEH1L, RGS12, ZNF26, CA5A, ZNF284, ZNF844, NMT2, TSLIG3C, ZNF891, TMEM192,
SLC4A1, C4orf36, SAG, FUT1, ZSWIM1, ZNF793, AFG2A, TSPAN10, ZNF114, TSPAN31, FBXL18, GLB1L3, CFAP97D1, PTGR2, ANXA2P3, ZDHHC24, ZNF397, NPFFR1, ZNF426, KCNMB1, KIF6, HSPE1P8, CGAS, MPLKIP, UEVLD,
AC110926.4, DACH2, MTND4P30, ZNF90P3, RP11-58E21.1, MTDH, ZNF556, RNF115, RASSF9, IL12RB1, IFT122, SNX29P2, PLEKHH3, ADGRD2, VPS35L, RPL7L1P9, FAM221A, ZNF382, FCRL2, PRP4K, MGAT4C, TVP23C, RP11-423H2.1, NSRP1, PCDHB1,
ANKRD30B, AC012454.4, IHO1, ZNF652P1, CATSPERG, MPV17L, ZNF713, POLR2J3, ATP5F1AP2, HNRNPA1P14, ZNF490, SNX22, CNR2, LRRC57, PGBD4, ORC4, GPR12, ZNF8, FAM161A, DFFA, RASEF, SLC35E3, ARMC10, NHLH2, ZNF583,
MRI1, ZNF70, RBBP6, KCNJ5, PLEKHD1, ATG10, MCF2L2, RAD51C, ZNF785, ZNF101, CHAF1B, SFI1, ZNF584, USP8, AP4S1, GABPB2, GOSR1, RILPL1, ZBTB25, ZBTB8B, SFSWAP, SLC4A8, FAR2P3, AHI1, RSKR,
KCNG4, OR7E53P, TOGARAM2, SAMD11P1, CMB9-22P13.1, OR10J2P, OSBPL9P1, CHST12, RPS3P7, ZNF396, IMP3P1, ZNF7, OR5AP2, CTD-2026D20.3, RSRC1, NUDT19, VPS53, RP11-483E23.2, RP11-567B20.2, TMEM156, QTMAN, RPL7L1, OR2AH1P, EIF4E2P2, RP11-283C24.2,
SMIM8, RP11-17M15.4, RP3-403A15.5, NPM1P45, OTOG, WDR70, KRTAP10-1, PRR30, RBM28, CRYZL1, OR10H1, OR8G2P, MRRFP1, CH17-39B16.2, RPL21P135, FEM1A, FIP1L1, ASS1P4, AC118758.1, RP11-1134I14.6, RP11-1396O13.22, PIGX, PRDM15, PSMC1P11, AC127383.1,
NBPF9, DUXAP3, ZC3H13, HSPA4L, OR5C1, HCAR1, OR7E86P, AC010886.2, XRRA1, RP11-270M14.1, AC005281.1, RPL7P10, MORN3, HINFP, RP13-347D8.1, UBL5P2, ZRSR2, ACBD7, RP11-323A7.1, C17orf75, FTLP6, RP11-566K19.12, HELT, RP11-108B14.4, YWHAQP5,
PKNOX1, GEMIN6, CTCFL, PIDD1, RP11-541E12.1, RP3-521E19.3, VDAC2P1, KRT18P55, DUSP28, LRTOMT, GDPGP1, SCAND2P, PDCD7, GAPDHP21, CYMP, PAAF1, GTF2IRD2, MAPKAPK5, KLF2P4, RNF222, RPL36AP21, SRBD1, HAUS2, VASH2, RSBN1L

Transcription factor: ZNF766 (zinc finger protein 766)
